Phenotype: protein absent from cell during heat shock
Species: Schizosaccharomyces pombe
Database: PomBase single-locus phenotype annotations
Description: A cell phenotype observed in the vegetative growth phase of the life cycle in which the amount of protein measured in a cell is too low to detect when the cell is subject to heat shock. Total protein or a specific protein may be affected.
Identifier: FYPO:0007302
Synonyms: protein absent from cell during heat shock during vegetative growth; undetectable cellular protein level during heat shock
Parent terms: is a protein absent from cell during vegetative growth

Genes whose perturbation gives this phenotype (1):
- mas5 (DNAJ domain-containing protein Mas5): mas5delta (deletion, Western blot assay) PMID:32075773
